GO term: hedgehog family protein binding
Species: Sus scrofa
Database: Gene Ontology annotations
Description: Binding to a member of the hedgehog protein family, signaling proteins involved in development.
Identifier: GO:0097108
Parent terms: is a protein binding
Aspect: molecular function
Evidence codes: IBA biological aspect of ancestor; IEA electronic annotation

Genes annotated directly (2):
- HHIP (hedgehog interacting protein): enables, IEA
- PTCH2 (patched 2): enables, IBA; IEA
